microRNA set: cytokine receptor activity (GO:0004896)
Species: Rattus norvegicus
Database: miEAA, GO Annotations indirect mature

microRNAs (1):
rno-miR-17-5p
